Organism: Homo sapiens
Source: Enrichr library Rummagene signatures
Set type: gene sets mined from supplementary tables of open-access papers
Resource: https://rummagene.com/

Labelled down (45):
- NPAS2 (neuronal PAS domain protein 2)
- PIP5K1B (phosphatidylinositol-4-phosphate 5-kinase type 1 beta)
- PLA2G1B (phospholipase A2 group IB)
- PLBD1 (phospholipase B domain containing 1)
- PMEL (premelanosome protein)
- PPARD (peroxisome proliferator activated receptor delta)
- PPRC1 (PPARG related coactivator 1)
- PRDM16 (PR/SET domain 16)
- PROX1 (prospero homeobox 1)
- PSMB10 (proteasome 20S subunit beta 10)
- RAF1 (Raf-1 proto-oncogene, serine/threonine kinase)
- RBPJ (recombination signal binding protein for immunoglobulin kappa J region)
- RIPK3 (receptor interacting serine/threonine kinase 3)
- RRAD (RRAD, Ras related glycolysis inhibitor and calcium channel regulator)
- SAV1 (salvador family WW domain containing protein 1)
- SGK1 (serum/glucocorticoid regulated kinase 1)
- SH2D4A (SH2 domain containing 4A)
- SIPA1 (signal-induced proliferation-associated 1)
- SLC25A15 (solute carrier family 25 member 15)
- SMAD6 (SMAD family member 6)
- SPRY1 (sprouty RTK signaling antagonist 1)
- SPTBN5 (spectrin beta, non-erythrocytic 5)
- TBC1D16 (TBC1 domain family member 16)
- TCIRG1 (T cell immune regulator 1, ATPase H+ transporting V0 subunit a3)
- TGIF2 (TGFB induced factor homeobox 2)
- TK1 (thymidine kinase 1)
- TLR3 (toll like receptor 3)
- TNFRSF10A (TNF receptor superfamily member 10a)
- TNFRSF10B (TNF receptor superfamily member 10b)
- TNFRSF10C (TNF receptor superfamily member 10c)
- TNFRSF10D (TNF receptor superfamily member 10d)
- TPBG (trophoblast glycoprotein)
- TPD52L1 (TPD52 like 1)
- TRAF4 (TNF receptor associated factor 4)
- TRAF7 (TNF receptor associated factor 7)
- TRIM31 (tripartite motif containing 31)
- UBD (ubiquitin like modifier D)
- VTN (vitronectin)
- WDR77 (WD repeat domain 77)
- WWC1 (WW and C2 domain containing 1)
- ZBTB16 (zinc finger and BTB domain containing 16)
- ZFHX3 (zinc finger homeobox 3)
- ZFP36L1 (ZFP36 like 1 zinc finger CCCH-type)
- ZNF710 (zinc finger protein 710)
- ZYX (zyxin)

Gene set: PMC6547541-13059 2019 1713 MOESM2 ESM.xlsx-Eig DN-Unnamed 58
Study: PMC6547541
